Organism: Homo sapiens
Source: Gene Ontology annotations
Aspect: molecular function
Evidence codes: IDA direct assay

Shown not to apply (1):
- TGDS: enables, IDA PMID:40836090

GO term: dTDP-glucose 4,6-dehydratase activity
Catalysis of the reaction: dTDP-glucose = dTDP-4-dehydro-6-deoxy-alpha-D-glucose + H2O.
Identifier: GO:0008460
Parent terms: is a hydro-lyase activity
